FADS2 (Homo sapiens): relations recorded in curated interaction databases

FADS2 interacts with AMFR (BioGRID) [PMID 32614325]; APOB (IntAct/BioGRID) [PMID 30021884]; APP (IntAct/BioGRID) [PMID 25959826]; AR (BioGRID) [PMID 32814769]; ATP1B3 (BioGRID) [PMID 26186194]; ATP2A1 (BioGRID) [PMID 34079125]; ATXN1L (BioGRID) [PMID 16713569]; CA9 (BioGRID) [PMID 28692057]; CCDC110 (IntAct/BioGRID) [PMID 30021884]; CCNF (BioGRID) [PMID 36114006]; CD81 (IntAct) [PMID 32900848]; CFTR (IntAct) [PMID 36012204]; CLGN (IntAct/BioGRID) [PMID 30021884]; CLN3 (BioGRID) [PMID 23464991]; CTCF (BioGRID) [PMID 30459231]; CUL3 (BioGRID) [PMID 35563538]; DERL1 (BioGRID) [PMID 34079125]; DNAJC25 (BioGRID) [PMID 33957083]; EGFR (BioGRID) [PMID 24797263]; ERGIC1 (BioGRID) [PMID 34079125]; FADS3 (BioGRID) [PMID 33961781]; GPBP1L1 (IntAct/BioGRID) [PMID 30021884]; GRSF1 (BioGRID) [PMID 32645484]; HDLBP (BioGRID) [PMID 36244648]; HSD17B11 (BioGRID) [PMID 34079125].
FADS2 interacts with HSPA8 (BioGRID) [PMID 32687490]; INS (BioGRID) [PMID 32457219]; KRT31 (IntAct/BioGRID) [PMID 32296183]; KRT40 (IntAct/BioGRID) [PMID 32296183]; LELP1 (IntAct/BioGRID) [PMID 30021884]; MYC (BioGRID) [PMID 36424410]; NBPF19 (BioGRID) [PMID 32296183]; NOTCH2NLA (BioGRID) [PMID 32296183]; NOTCH2NLC (IntAct) [PMID 32296183]; NR2C2 (BioGRID) [PMID 30463901]; NTRK1 (BioGRID) [PMID 25921289]; NUDCD1 (IntAct) [PMID 29021621]; OTULINL (BioGRID) [PMID 31056421]; PANK3 (BioGRID) [PMID 33961781]; PDE2A (BioGRID) [PMID 33087821]; PINK1 (BioGRID) [PMID 33961781]; PLEKHA4 (BioGRID) [PMID 31091453]; PRKN (BioGRID) [PMID 35256949]; PSEN1 (IntAct/BioGRID) [PMID 25959826]; RAB5C (BioGRID) [PMID 34079125]; RAB7A (BioGRID) [PMID 34432599]; RBM47 (BioGRID) [PMID 29395067]; RNF139 (BioGRID) [PMID 32614325]; RNF4 (BioGRID) [PMID 29180619]; RPN1 (BioGRID) [PMID 34079125].
FADS2 interacts with RPN2 (BioGRID) [PMID 34079125]; SEC61B (BioGRID) [PMID 34079125]; SEC62 (BioGRID) [PMID 34079125]; SOX2 (BioGRID) [PMID 34732716]; SPDL1 (IntAct/BioGRID) [PMID 30021884]; TCTN2 (IntAct/BioGRID) [PMID 26638075]; TCTN3 (IntAct/BioGRID) [PMID 26638075]; TGFBR2 (BioGRID) [PMID 28443643]; TGOLN2 (BioGRID) [PMID 35696571]; TIPARP (BioGRID) [PMID 35439318]; TMPO (BioGRID) [PMID 28902428]; TRIM25 (BioGRID) [PMID 29117863]; TRIM67 (BioGRID) [PMID 36215168]; VSIG4 (BioGRID) [PMID 26186194]; ZNF655 (IntAct/BioGRID) [PMID 32296183].